Organism: Gallus gallus
Source: miRDB v6.0
Method: targets predicted by MirTarget, scored from 50 to 100; a score above 80 is most likely real

Predicted targets, score 80 to 90 (66):
- ABCA5 (ATP binding cassette subfamily A member 5)
- ADAM11 (ADAM metallopeptidase domain 11)
- ALS2L (ALS2 C-terminal like)
- ANAPC10 (anaphase promoting complex subunit 10)
- ARRDC4 (arrestin domain containing 4)
- ATG13 (autophagy related 13)
- BCR (BCR activator of RhoGEF and GTPase)
- BMF (Bcl2 modifying factor)
- CARD19 (caspase recruitment domain family member 19)
- CBP7A1 (corneous beta protein family 7 subfamily A member 1)
- CBP7E1 (corneous beta protein family 7 subfamily E member 1)
- CCL31 (C-C motif chemokine ligand 31)
- CPT1A (carnitine palmitoyltransferase 1A)
- DZANK1 (double zinc ribbon and ankyrin repeat domains 1)
- FAM155B (family with sequence similarity 155 member B)
- FAM168B (family with sequence similarity 168 member B)
- GALNT1 (polypeptide N-acetylgalactosaminyltransferase 1)
- GBGT1 (globoside alpha-1,3-N-acetylgalactosaminyltransferase 1)
- GGCT (gamma-glutamylcyclotransferase)
- GMFB (glia maturation factor beta)
- HSPB3 (heat shock protein family B (small) member 3)
- IFT88 (intraflagellar transport 88)
- IL1RAPL2 (interleukin 1 receptor accessory protein like 2)
- KY (kyphoscoliosis peptidase)
- LIPA (lipase A, lysosomal acid type)
- LYPD1 (LY6/PLAUR domain containing 1)
- LYPD6 (LY6/PLAUR domain containing 6)
- MAN2C1 (mannosidase alpha class 2C member 1)
- MCRIP1 (MAPK regulated corepressor interacting protein 1)
- NAA15 (N(alpha)-acetyltransferase 15, NatA auxiliary subunit)
- NATD1 (N-acetyltransferase domain containing 1)
- NOS1 (nitric oxide synthase 1)
- NR3C2 (nuclear receptor subfamily 3 group C member 2)
- NSMF (NMDA receptor synaptonuclear signaling and neuronal migration factor)
- P2RX5 (purinergic receptor P2X 5)
- PAX9 (paired box 9)
- PCBD1 (pterin-4 alpha-carbinolamine dehydratase 1)
- PDCD5 (programmed cell death 5)
- PGM3 (phosphoglucomutase 3)
- PLEKHD1 (pleckstrin homology and coiled-coil domain containing D1)
- RAB26 (RAB26, member RAS oncogene family)
- RAD51B (RAD51 paralog B)
- REXO4 (REX4 homolog, 3'-5' exonuclease)
- RNF182 (ring finger protein 182)
- SCAF11 (SR-related CTD-associated factor 11)
- SEC22B (SEC22 homolog B, vesicle trafficking protein)
- SEC62 (SEC62 homolog, preprotein translocation factor)
- SNX1 (sorting nexin 1)
- SNX11 (sorting nexin 11)
- SNX12 (sorting nexin 12)
- SNX17 (sorting nexin 17)
- SNX30 (sorting nexin family member 30)
- SOGA1 (suppressor of glucose, autophagy associated 1)
- ST14 (suppression of tumorigenicity 14)
- TNFRSF18 (TNF receptor superfamily member 18)
- TNPO1 (transportin 1)
- TVP23B (trans-golgi network vesicle protein 23 homolog B)
- UBE2R2 (ubiquitin conjugating enzyme E2 R2)
- UBFD1 (ubiquitin family domain containing 1)
- UBXN10 (UBX domain protein 10)
- UCK1 (uridine-cytidine kinase 1)
- URM1 (ubiquitin related modifier 1)
- VDAC3 (voltage dependent anion channel 3)
- YWHAQ (tyrosine 3-monooxygenase/tryptophan 5-monooxygenase activation protein theta)
- ZC3H12A (zinc finger CCCH-type containing 12A)
- ZHX3 (zinc fingers and homeoboxes 3)

Predicted targets, score 90 to 100 (24):
TSC22D4, PREPL, PISD, SLC25A16, INKA2, DVL1, TMEM263, MTHFD1L, RAB14, SLC2A11L5, PDCL, LRFN2, SLC45A4, RC3H1, PTBP2, SLC43A2, RIMS4, TACR1, SLC28A3, AK4, FAT4, C1GALT1, EPB41L1, USP15

Transcript models since retired from RefSeq, score 80 or more (60):
XM_001232443, XM_004935375, XM_004937722, XM_004937723, XM_004937725, XM_004937731, XM_004940411, XM_004947982, XM_015275959, XM_015277946, XM_015278317, XM_015278318, XM_015278639, XM_015278815, XM_015281398, XM_015283473, XM_015283795, XM_015284909, XM_015285994, XM_015286423, XM_015286795, XM_015287560, XM_015287564, XM_015287565, XM_015288794,
XM_015288799, XM_015288805, XM_015288813, XM_015289870, XM_015289871, XM_015290532, XM_015290534, XM_015290535, XM_015290536, XM_015290537, XM_015290538, XM_015290539, XM_015290540, XM_015290541, XM_015290737, XM_015290738, XM_015293413, XM_015293414, XM_015293415, XM_015293465, XM_015294874, XM_015294875, XM_015295372, XM_015296226, XM_015296227,
XM_015296236, XM_015296946, XM_015298119, XM_015298121, XM_015298122, XM_015298123, XM_015298371, XM_015298373, XM_015299788, XM_417506

microRNA: gga-miR-1762
